Nonspherocytic Hemolytic Anemia
Homo sapiens, Harmonizome dataset DisGeNET Gene-Disease Associations

Link: https://www.disgenet.org/browser/0/1/0/C4025735
Set type: disease
Association: gene-disease associations curated from genetic association studies
Measurement: genetic association by data aggregation from genome-wide association and other genetic association studies

Genes (13):
- ACP3 (acid phosphatase 3)
- ALDOA (aldolase, fructose-bisphosphate A)
- BPGM (bisphosphoglycerate mutase)
- G6PD (glucose-6-phosphate dehydrogenase)
- GPI (glucose-6-phosphate isomerase)
- HBA1 (hemoglobin subunit alpha 1)
- HBA2 (hemoglobin subunit alpha 2)
- HBB (hemoglobin subunit beta)
- HK1 (hexokinase 1)
- NT5E (5'-nucleotidase ecto)
- PKLR (pyruvate kinase L/R)
- PKM (pyruvate kinase M1/2)
- UBL4A (ubiquitin like 4A)
